Organism: Homo sapiens
Source: Enrichr library Rummagene signatures
Set type: gene sets mined from supplementary tables of open-access papers
Resource: https://rummagene.com/

Labelled up (480):
ABLIM1, ACAD8, ACHE, ACLY, ADAMTS18, ADAP1, ADCY1, ADORA1, AGPAT4, AGRN, AHCYL1, AK1, ALDH7A1, ALDOC, AMOTL2, ANKFY1, ANP32A, ANP32CP, ANXA2, ANXA2P2, AP1G1, AP3D1, APBA1, APBB3, APC2,
APLP2, APOL6, ARG2, ARHGDIG, ARHGEF12, ARHGEF2, ARID1A, ARID5A, ARID5B, ARPIN, ASGR1, ATF6B, ATP6V0C, ATXN7L1, AUTS2, B3GAT1, BAG6, BAIAP2L2, BARHL2, BAZ2B, BBLN, BCKDHA, BCL11A, BCL2L1, BCL6,
BCLAF1, BCOR, BLTP2, BMERB1, BMP8A, BMP8B, BNC2, BOK, BRF1, BRINP1, BSN, C1QTNF4, C2CD4C, CA11, CACNA2D3, CADM2, CBLN2, CBS, CDH13, CDH8, CDKN1B, CHAC1, CHAT, CHD3, CHD5,
CHL1, CHMP2A, CHRM2, CHRM3, CHRM4, CHRNA4, CHRNB2, CHST2, CIRBP, CKB, CLASP2, CLDN6, CLMP, CLSTN2, CLTC, CNN2, CNTN1, CNTN4, COG4, COL2A1, COX7A1, COXFA4L2, CPE, CPEB1, CPXM1,
CRACR2B, CREB5, CSDC2, CSDE1, CTTNBP2NL, CYGB, DCBLD2, DDAH2, DDX19B, DDX25, DDX41, DGCR2, DIDO1, DIP2C, DIRAS2, DIXDC1, DNAJB5, DNMT3A, DOCK4, DPF2, DPYSL5, DRAXIN, DTNA, DTNBP1, DTX3,
DUSP10, EBF1, ECI1, EEF1A1, EEF1A1P5, EEF1A2, EEF2, EIF2AK3, EIF3A, EIF3C, EIF3CL, EIF3L, EIF4E2, EIF4G1, ELMOD1, ENHO, ENO2, ENO3, ENSA, EPHA4, EPHA8, EPS8L1, ESRRB, ESRRG, EZR,
F11R, FAM168A, FAM20C, FAM53C, FAM78B, FASN, FAT1, FAT3, FAXC, FBXO2, FBXO21, FBXO42, FEZ1, FGF10, FGF5, FILIP1, FILIP1L, FNDC9, FOXD1, FOXN3, FOXRED1, FRMD4B, FRY, FYRD1, GAB2,
GAB4, GABRA2, GABRA5, GLCCI1, GLRA3, GNG3, GNG4, GPC2, GPI, GPM6A, GPRIN3, GPX1, GPX3, GREB1, GREM2, GRIK1, GRIP1, GTF3C1, GTPBP2, H3-3A, H3-5, HDAC5, HECTD4, HEG1, HELZ2,
HERC1, HES6, HIPK2, HM13, HRH3, HRK, HS3ST2, HTR7, ICAM5, ID2, ID3, IER2, IGDCC4, IGSF9B, IKZF2, IL11, IL31RA, IPO9, IRX1, IRX2, ISYNA1, JAM3, JPT1, KATNB1, KCTD16,
KDM5B, KHDRBS3, KIF1B, KIF26B, KIRREL3, KLC1, KMO, KNOP1, LDHA, LGI2, LHFPL6, LHX4, LHX9, LIMCH1, LIMD2, LINGO2, LIX1, LMO3, LMO4, LOXL1, LRRC14, LRRC26, LRRC75B, LRRTM1, LRRTM3,
LYPLA2, MAF, MAML3, MAP2, MAP4K4, MAPK3, MATK, MCAM, MGAT5, MKRN1, MKRN4P, MOAP1, MPP2, MRFAP1, MRFAP1L1, MRPL16, MSH6, MTUS1, MYL6, MYO1C, MZT2A, MZT2B, NAB2, NAXD, NCBP3,
NCDN, NCOR1, NDUFA9, NEDD4L, NELL2, NES, NFATC1, NFE2L1, NFIB, NHERF2, NIPAL3, NKAIN4, NOP53, NOS1, NOVA1, NR2F2, NREP, NSG1, NSG2, NT5DC2, NTM, NTNG2, NUP153, NWD2, NXPH1,
OGDHL, OPCML, OXCT1, PAF1, PAICS, PALM2AKAP2, PAPPA, PCDH9, PCDHA10, PCDHA4, PCDHGB6, PCM1, PCNX2, PCOLCE, PDE4A, PDXK, PEG10, PELI2, PGD, PHACTR3, PHF21B, PHOX2A, PIANP, PIAS1, PIGQ,
PIK3R1, PIRT, PITPNM3, PLEKHB2, PODXL2, POU4F1, PPFIA3, PPFIBP1, PPP2R5B, PRKG1, PRLHR, PRPF19, PRPF6, PRPH, PRR36, PRSS12, PSD3, PSMC3, PSMC5, PSPC1, PTPRT, QSER1, R3HDM1, RAB11FIP4, RAB30,
RARB, RASGRF1, RBBP4, RBM4, RBMS1, RCOR2, RDH13, RELN, RERE, RHOC, RHPN2, RHPN2P1, RIMBP2, RING1, RNASEH2C, RNF152, RNF212, RNF44, RPL15, RPL28, RPS4X, RUVBL2, RXRG, SAFB2, SALL2,
SAMD11, SAMD4A, SARM1, SARS1, SBK1, SCAMP3, SCD, SCN3B, SDK2, SEC63, SEMA3A, SEMA3C, SERINC2, SEZ6L2, SH2D3C, SHC3, SHISA5, SHMT2, SHOX2, SIGIRR, SLC18A3, SLC35E2A, SLC35E2B, SLIT3, SMARCA4,
SMIM29, SMN1, SMN2, SNX22, SORL1, SPCS2, SPEN, SPHK2, SPINT2, SPOCK1, SPOCK2, SPRED3, SREBF2, SSRP1, ST3GAL1, ST3GAL6, ST6GALNAC5, ST8SIA1, STAT3, STMN4, STUB1, STX1B, SYNGR3, SYT17, SYT2,
SYT6, TARS1, TBC1D9, TCF7L2, THSD7B, THYN1, TMEM130, TMEM132B, TMEM200C, TMEM59L, TMOD1, TMX4, TNS1, TOR1B, TP53BP1, TRAPPC14, TRIM41, TRIOBP, TRPS1, TSHZ1, TSPAN5, TSTD1, TTC9B, UBAP2, UBE2E3,
UBR4, UBXN1, UQCRC1, USF1, USP22, USP49, USP54, VAMP2, VKORC1, VPS26B, VWA1, VWA5A, WARS1, WBP1L, WDR86, WRNIP1, XPC, YBX1, YLPM1, YPEL4, ZC3HAV1, ZFHX2, ZFTA, ZKSCAN1, ZMIZ1,
ZNF580, ZNF646, ZNF668, ZNF740, ZZEF1

Set: PMC9574418-mmc6.xlsx-d28 K02 Vs WT up-ENSEMBL Id
Study: PMC9574418
